Organism: Homo sapiens
Source: Enrichr library Cancer Cell Line Encyclopedia
Set type: genes highly expressed in a cancer cell line relative to other lines
Resource: https://portals.broadinstitute.org/ccle/home

Genes (107):
CERS3, SLC39A2, DUOX2, RNASE7, OASL, CARD14, CFB, KRT15, OLFM4, AGBL3, IDO1, WNT4, PGGHG, ETV7, TYMP, ZC3H12A, LY6D, EXOC3L4, XDH, KRT4, DUOX1, KLK9, DLK2, TRAFD1, S100A12,
SRD5A2, IL20RB, SLC15A3, JADE2, MMP12, DSG3, ARSI, PDHX, S100A8, S100A7A, CAGE1, NUDT22, CXCL10, ZNF503-AS1, SOX15, CD14, CARINH, S100A9, PKP1, PML, GBP4, LRG1, HELZ2, CCNL1, SLC33A1,
KRT6C, DUOXA2, KLK8, RHOV, CX3CL1, LOC100507086, MGC16075, ZNF750, IL17C, KRT5, KRT6A, KRT14, MMP10, FAT2, SCGB1A1, RHCG, SHOC1, LOC100506813, HES2, GBP6, TRAF6, OLR1, GBP1P1, BBOX1, KRT16,
SERPINB4, APOL1, STARD5, SPRR1A, MIR205, PROM2, LOC100507516, CALML3, SPRR1B, CAMK2A, CCL20, PGLYRP4, COMMD9, TNFAIP2, KLK5, SLC28A3, NDRG2, TP63, CELSR1, MMP13, FLJ32790, LTF, OTUB1, CCN6, RSAD2,
KCNJ15, SERPINB3, SERPINB13, CXCL11, KRT6B, LOC100507575, LOC100507642

Set: CAL27 UPPER AERODIGESTIVE TRACT
